# Liver Female 50-59

Organism: Homo sapiens
Source: Enrichr library GTEx Tissues V8 2023
Set type: genes expressed above or below average in a tissue or tissue sample
Resource: https://gtexportal.org/home/

Up-regulated or higher (100):
- A1BG (alpha-1-B glycoprotein)
- A1CF (APOBEC1 complementation factor)
- ABCB11 (ATP binding cassette subfamily B member 11)
- ABCB4 (ATP binding cassette subfamily B member 4)
- ABCC2 (ATP binding cassette subfamily C member 2)
- ABCG8 (ATP binding cassette subfamily G member 8)
- ACMSD (aminocarboxymuconate semialdehyde decarboxylase)
- ACOT12 (acyl-CoA thioesterase 12)
- ALDH8A1 (aldehyde dehydrogenase 8 family member A1)
- AMBP (alpha-1-microglobulin/bikunin precursor)
- ANGPTL3 (angiopoietin like 3)
- APCS (amyloid P component, serum)
- APOA2 (apolipoprotein A2)
- APOA5 (apolipoprotein A5)
- APOB (apolipoprotein B)
- APOC2 (apolipoprotein C2)
- APOC4 (apolipoprotein C4)
- ASGR1 (asialoglycoprotein receptor 1)
- ASGR2 (asialoglycoprotein receptor 2)
- ASL (argininosuccinate lyase)
- ATF5 (activating transcription factor 5)
- BAAT (bile acid-CoA:amino acid N-acyltransferase)
- C4BPB (complement component 4 binding protein beta)
- C5 (complement C5)
- C8A (complement C8 alpha chain)
- C8B (complement C8 beta chain)
- C8G (complement C8 gamma chain)
- CA5A (carbonic anhydrase 5A)
- CFHR3 (complement factor H related 3)
- CP (ceruloplasmin)
- CPN2 (carboxypeptidase N subunit 2)
- CPS1 (carbamoyl-phosphate synthase 1)
- CREB3L3 (cAMP responsive element binding protein 3 like 3)
- CRP (C-reactive protein)
- CYP2D6 (cytochrome P450 family 2 subfamily D member 6 (gene/pseudogene))
- CYP8B1 (cytochrome P450 family 8 subfamily B member 1)
- DHODH (dihydroorotate dehydrogenase (quinone))
- ENPP7 (ectonucleotide pyrophosphatase/phosphodiesterase 7)
- EPO (erythropoietin)
- F11 (coagulation factor XI)
- F12 (coagulation factor XII)
- F2 (coagulation factor II, thrombin)
- F7 (coagulation factor VII)
- F9 (coagulation factor IX)
- FGA (fibrinogen alpha chain)
- FGB (fibrinogen beta chain)
- FGG (fibrinogen gamma chain)
- GCGR (glucagon receptor)
- GCKR (glucokinase regulator)
- GLTPD2 (glycolipid transfer protein domain containing 2)
- HABP2 (hyaluronan binding protein 2)
- HAO1 (hydroxyacid oxidase 1)
- HGD (homogentisate 1,2-dioxygenase)
- HP (haptoglobin)
- HPD (4-hydroxyphenylpyruvate dioxygenase)
- HPX (hemopexin)
- HSD11B1 (hydroxysteroid 11-beta dehydrogenase 1)
- INHBC (inhibin subunit beta C)
- INHBE (inhibin subunit beta E)
- INS-IGF2 (INS-IGF2 readthrough)
- ITIH1 (inter-alpha-trypsin inhibitor heavy chain 1)
- ITIH3 (inter-alpha-trypsin inhibitor heavy chain 3)
- ITIH4 (inter-alpha-trypsin inhibitor heavy chain 4)
- KMO (kynurenine 3-monooxygenase)
- LBP (lipopolysaccharide binding protein)
- LEAP2 (liver enriched antimicrobial peptide 2)
- MASP2 (MBL associated serine protease 2)
- MAT1A (methionine adenosyltransferase 1A)
- MBL2 (mannose binding lectin 2)
- NAT2 (N-acetyltransferase 2)
- NR1I3 (nuclear receptor subfamily 1 group I member 3)
- ORM1 (orosomucoid 1)
- PAH (phenylalanine hydroxylase)
- PIPOX (pipecolic acid and sarcosine oxidase)
- PLG (plasminogen)
- PLGLB2 (plasminogen like B2)
- PROC (protein C, inactivator of coagulation factors Va and VIIIa)
- PZP (PZP alpha-2-macroglobulin like)
- SAA4 (serum amyloid A4, constitutive)
- SDS (serine dehydratase)
- SERPINA10 (serpin family A member 10)
- SERPINA6 (serpin family A member 6)
- SERPINC1 (serpin family C member 1)
- SERPINF2 (serpin family F member 2)
- SLC13A5 (solute carrier family 13 member 5)
- SLC17A2 (solute carrier family 17 member 2)
- SLC22A1 (solute carrier family 22 member 1)
- SLC25A47 (solute carrier family 25 member 47)
- SLC27A2 (solute carrier family 27 member 2)
- SLCO1B1 (solute carrier organic anion transporter family member 1B1)
- SMLR1 (small leucine rich protein 1)
- TDO2 (tryptophan 2,3-dioxygenase)
- TFR2 (transferrin receptor 2)
- TM4SF4 (transmembrane 4 L six family member 4)
- TM4SF5 (transmembrane 4 L six family member 5)
- UGT1A3 (UDP glucuronosyltransferase family 1 member A3)
- UGT1A4 (UDP glucuronosyltransferase family 1 member A4)
- UGT2B4 (UDP glucuronosyltransferase family 2 member B4)
- VTN (vitronectin)
- XYLB (xylulokinase)
